SB-437013
Homo sapiens, Probes & Drugs

Targets (5):
- DDR1 (discoidin domain receptor tyrosine kinase 1): inhibitor; biochemical pActivity 5.69
- ACVR1B (activin A receptor type 1B): inhibitor; biochemical pActivity 6.09
- CAMK4 (calcium/calmodulin dependent protein kinase IV): inhibitor; biochemical pActivity 5.65
- TEK (TEK receptor tyrosine kinase): biochemical pActivity 7.22
- COX5A (cytochrome c oxidase subunit 5A): inhibitor; biochemical pActivity 5.92
